# rhodopsin kinase activity

Organism: Rattus norvegicus
Source: Gene Ontology annotations
Aspect: molecular function
Evidence codes: IBA biological aspect of ancestor; IDA direct assay; IEA electronic annotation; ISO sequence orthology; ISS sequence or structural similarity; TAS traceable author statement

Catalysis of the reaction: ATP + rhodopsin = ADP + phosphorhodopsin.

Genes annotated directly (2):
- Grk1 (G protein-coupled receptor kinase 1): enables, IDA PMID:2402884; TAS PMID:9147475; IEA; ISS; 2 more
- Grk4 (G protein-coupled receptor kinase 4): enables, IDA PMID:9607785

Identifier: GO:0050254
Synonyms: rhodopsin kinase (phosphorylating) activity
Parent terms: is a G protein-coupled receptor kinase activity
